Haematococcus lacustris: curated Gene Ontology annotations
Source: UniProt-GOA
Evidence codes: IDA direct assay

carotenoid biosynthetic process (biological process, GO:0016117)
- BKT3 (Beta-carotene 4-ketolase 3): involved in, IDA PMID:22526507; involved in, IDA PMID:21398427; involved in, IDA PMID:16242201

oxidoreductase activity, acting on paired donors, with incorporation or reduction of molecular oxygen (molecular function, GO:0016705)
- BKT3: enables, IDA PMID:22526507; enables, IDA PMID:21398427; enables, IDA PMID:16242201
